Set: grm2
Organism: Homo sapiens
Source: Harmonizome dataset GeneRIF Biological Term Annotations
Set type: biological term
Association: gene-biological term associations from literature-supported statements describing functions of genes
Measurement: association by literature curation
glutamate receptor, metabotropic 2. L-glutamate is the major excitatory neurotransmitter in the central nervous system and activates both ionotropic and metabotropic glutamate receptors. Glutamatergic neurotransmission is involved in most aspects of normal brain function and can be perturbed in many neuropathologic conditions. The metabotropic glutamate receptors are a family of G protein-coupled receptors, that have been divided into 3 groups on the basis of sequence homology, putative signal transduction mechanisms, and pharmacologic properties. Group I includes GRM1 and GRM5 and these receptors have been shown to activate phospholipase C. Group II includes GRM2 and GRM3 while Group III includes GRM4, GRM6, GRM7 and GRM8. Group II and III receptors are linked to the inhibition of the cyclic AMP cascade but differ in their agonist selectivities. Two transcript variants encoding different isoforms have been found for this gene. [provided by RefSeq, Jul 2008] (NCBI Entrez Gene Database, 2912)

Genes (3):
- GRIA3 (glutamate ionotropic receptor AMPA type subunit 3)
- GRM2 (glutamate metabotropic receptor 2)
- GRM5 (glutamate metabotropic receptor 5)
